Gene list: PMC3171365__F3
Species: Homo sapiens
Database: Harmonizome dataset PFOCR Pathway Figure Associations 2024
Description: Bayesian network fits for wildtype data for cycle checkpoint II pathway using (a) Minimum Spanning Tree algorithm (maximum indegree of 1) (Pathway Figure Optical Character Recognition, )
Study: PMC3171365
Link: https://pfocr.wikipathways.org/figures/PMC3171365__F3.html
Set type: pathway
Association: protein-pathway associations extracted from figures in published literature
Measurement: association by literature curation

Genes (9):
- TP53 (tumor protein p53)
- FANCG (FA complementation group G)
- CCNE2 (cyclin E2)
- RBBP8 (RB binding protein 8, endonuclease)
- CDKN2A (cyclin dependent kinase inhibitor 2A)
- CDC34 (cell division cycle 34, ubiquitin conjugating enzyme)
- RB1 (RB transcriptional corepressor 1)
- ATR (ATR checkpoint kinase)
- CCNG2 (cyclin G2)
